Compound: Sunitinib
Species: Homo sapiens
Database: DSigDB
Evidence: text mining of abstracts

Genes named with it (80):
- LDHA (lactate dehydrogenase A): PMID 20657034, 23695024, 24321257, 21784574, 24311955, 24018239
- CYP2C8 (cytochrome P450 family 2 subfamily C member 8): PMID 24566734, 23288144, 23288144, 21266595, 24247421, 24819355
- PLXNA3 (plexin A3): PMID 21612860, 24268852, 22323554, 23718670, 21890879
- ATP8A2 (ATPase phospholipid transporting 8A2): PMID 22814298, 22665524, 21168502, 21906609, 23279183, 21410427
- SETD2 (SET domain containing 2, histone lysine methyltransferase): PMID 21645967, 22959659, 23331791, 20599738, 19110452, 22484816
- RASGRF1 (Ras protein specific guanine nucleotide releasing factor 1): PMID 23576559, 20952508, 23154434, 20707757, 23959576
- BCL2 (BCL2 apoptosis regulator): PMID 21225911, 22912816, 25013907, 23479136, 21878661, 21478036
- MET (MET proto-oncogene, receptor tyrosine kinase): PMID 24140932, 24140932, 21242589, 21343371, 23707608, 23440867
- ALB (albumin): PMID 24778032, 24778032, 23159529, 24018239, 22065192, 21827214
- HBB (hemoglobin subunit beta): PMID 24940553, 20657034, 24877032, 22814298, 24311955, 24373400
- IL2 (interleukin 2): PMID 22412884, 24890457, 24354908, 20664355, 24892254, 19962921
- IL3 (interleukin 3): PMID 19740535, 20533592, 23264850, 20304669, 20406969, 23073628
- PRDX2 (peroxiredoxin 2): PMID 21168502, 24429593, 24429593, 24120473, 22912364, 24878063
- CSF1R (colony stimulating factor 1 receptor): PMID 21880693, 24080257, 22399609, 22399609, 23226079
- GCK (glucokinase): PMID 19633050, 21256396, 22984218, 24068709, 24755958, 21671835
- TM7SF2 (transmembrane 7 superfamily member 2): PMID 23499430, 21233403, 21233403, 22573349, 24704536, 24365125
- EPHB2 (EPH receptor B2): PMID 23728343, 23975598, 25091988, 21850379, 23650573, 21998323
- COG3 (component of oligomeric golgi complex 3): PMID 24503805, 21707530, 24023633, 20496261, 24384849, 20571495
- OPTN (optineurin): PMID 20843836, 21427062, 21427062, 22895142, 20103651, 20103651
- MTOR (mechanistic target of rapamycin kinase): PMID 24222142, 23185335, 23688003, 21645967, 23457035, 20697842
- VWF (von Willebrand factor): PMID 22659593, 20606044, 22868821, 22326847, 21953673
- APOBEC3B (apolipoprotein B mRNA editing enzyme catalytic subunit 3B): PMID 23536339, 21140147, 21447616, 21989766, 20837944
- CASP3 (caspase 3): PMID 20637791, 21843259, 24751611, 24276455, 23201752, 20067776
- OXSM (3-oxoacyl-ACP synthase, mitochondrial): PMID 22314928, 21321268, 22723862, 20427383, 21715183, 21469981
- HRAS (HRas proto-oncogene, GTPase): PMID 21796416, 23092266, 20571495, 24628546, 23455880, 21879255
- STAT3 (signal transducer and activator of transcription 3): PMID 21898502, 21717054, 20949248, 21118964, 25013907, 23867518
- HBA1 (hemoglobin subunit alpha 1): PMID 22676953, 24215790, 20484434, 23377751, 23522954, 19110452
- DDR2 (discoidin domain receptor tyrosine kinase 2): PMID 19675092, 20561332, 22698641, 19900123, 23720580, 22129368
- KDR (kinase insert domain receptor): PMID 22885865, 22676953, 24368209, 24573979, 20872043, 21212416
- CYGB (cytoglobin): PMID 20512335, 24234588, 23406766, 24399735, 24041628, 23179081
- TEK (TEK receptor tyrosine kinase): PMID 23621441, 23499430, 21360050, 21360050, 22419019, 25101168
- SCARNA5 (small Cajal body-specific RNA 5): PMID 21321268, 24860813, 22869928, 24116348, 23978989, 20179017
- PDGFRA (platelet derived growth factor receptor alpha): PMID 21566432, 19949796, 22996768, 21863513, 20947481, 20112054
- PHETA1 (PH domain containing endocytic trafficking adaptor 1): PMID 20713418, 19897852, 23812726, 24398664, 23920274
- IFNA17 (interferon alpha 17): PMID 24759494, 20104222, 20104222, 20164668, 23395639, 20331406
- AURKB (aurora kinase B): PMID 24816095, 20435347, 20818610, 21771900, 20156689, 21765192
- VEGFA (vascular endothelial growth factor A): PMID 20142593, 20501804, 19444655, 21427557, 20502715, 24222145
- EGFR (epidermal growth factor receptor): PMID 22385684, 22313344, 22199315, 21796416, 20142724, 20219270
- SMUG1 (single-strand-selective monofunctional uracil-DNA glycosylase 1): PMID 22682364, 24885730, 21400009, 21637050, 21107846, 23818007
- TSC1 (TSC complex subunit 1): PMID 23720233, 22532600, 20146790, 20335444, 20623346, 23878397
- IL6 (interleukin 6): PMID 22269210, 23154434, 22029859, 24976727, 21343371, 24503617
- CDT1 (chromatin licensing and DNA replication factor 1): PMID 22238213, 24566734, 23265925, 23843632, 23843632, 23749551
- EGF (epidermal growth factor): PMID 22565119, 21903607, 22819259, 19832927, 24159576, 23455880
- CSF2 (colony stimulating factor 2): PMID 21717054, 20949248, 23017141, 20406969, 20406969, 22246246
- PPARG (peroxisome proliferator activated receptor gamma): PMID 21367692, 22038997, 22176869, 20471160, 24355408, 21084271
- FGF13 (fibroblast growth factor 13): PMID 23154434, 21057538, 21057538, 22419019, 21699503, 23492365
- XRCC1 (X-ray repair cross complementing 1): PMID 20164671, 22995920, 21388825, 22647546, 22220154, 25075067
- ERBB2 (erb-b2 receptor tyrosine kinase 2): PMID 22331954, 22531357, 20497961, 23022045, 20031962, 21187479
- KIT (KIT proto-oncogene, receptor tyrosine kinase): PMID 19675092, 20231424, 22437942, 24575017, 24816095, 20389135
- CD4 (CD4 molecule): PMID 20975250, 20948437, 22156795, 23782904, 20234089
- FLT1 (fms related receptor tyrosine kinase 1): PMID 20351323, 23395639, 21691569, 23621441, 25105094, 20012482
- ALK (ALK receptor tyrosine kinase): PMID 22269210, 23707608, 22703830, 20571071, 24712007
- ABCA1 (ATP binding cassette subfamily A member 1): PMID 20190562, 24429593, 20629553, 20629553, 23544171, 23305097
- PR@: PMID 21289369, 24877032, 23819366, 22996768, 23267923, 22336056
- FLT4 (fms related receptor tyrosine kinase 4): PMID 22819208, 21812860, 23204874, 21508896, 21508896, 20190562
- MAPK3 (mitogen-activated protein kinase 3): PMID 23812726, 21455800, 23969186, 24423438, 24976727, 22843210
- VEGFC (vascular endothelial growth factor C): PMID 20843836, 21561763, 22895142, 20376000, 23580490, 21787417
- THM (thymoma): PMID 22105817, 22105817, 23375402, 23090205, 23090205, 20859121
- CYREN (cell cycle regulator of NHEJ): PMID 24800922, 21878530, 24048627, 24245934, 20530698, 24116348
- ELF3 (E74 like ETS transcription factor 3): PMID 21834756, 24751611, 25013907, 23959576, 24086736, 20053726
- INS (insulin): PMID 20137855, 21508896, 24396670, 20685771, 22797392, 22198808
- CD34 (CD34 molecule): PMID 23347638, 20980789, 23306329, 22202260, 23579364, 24751611
- SLC25A20 (solute carrier family 25 member 20): PMID 22508007, 23225450, 23225450, 23959576, 21097692, 24086736
- F9 (coagulation factor IX): PMID 24503805, 24503617, 20629553, 21725210, 21470995, 22442268
- PDGFRB (platelet derived growth factor receptor beta): PMID 21566433, 21128230, 21128230, 21334201, 22592949, 23456621
- ZHX2 (zinc fingers and homeoboxes 2): PMID 23567227, 21599631, 23140824, 20616599, 21599629, 22442268
- TFE3 (transcription factor binding to IGHM enhancer 3): PMID 22995920, 21245693, 23576559, 21161315, 21161315, 20952508
- TG (thyroglobulin): PMID 20392874, 20963554, 20733268, 20814176, 22191389
- IFT46 (intraflagellar transport 46): PMID 23730410, 23730410, 25101168, 21233403, 22573349, 24704536
- TP53 (tumor protein p53): PMID 22449730, 25031714, 22314934, 23497256, 23201752, 22662219
- PTEN (phosphatase and tensin homolog): PMID 23720233, 22644070, 22959659, 20524040, 23056179, 21445973
- MMP9 (matrix metallopeptidase 9): PMID 24475095, 24680659, 24503617, 19603143, 21315783, 23270924
- HIF1A (hypoxia inducible factor 1 subunit alpha): PMID 24573979, 22644070, 24018642, 20599738, 20208561, 23788753
- IFNA1 (interferon alpha 1): PMID 21586889, 22126730, 21627339, 23371277, 20577603, 21711062
- HLP (hyperkeratosis lenticularis perstans): PMID 24566734, 20512335, 21220434, 23898066, 23898066, 24417304
- SST (somatostatin): PMID 22292707, 23047256, 23863723, 21378384, 24451747, 24014009
- CXCL12 (C-X-C motif chemokine ligand 12): PMID 21386843, 23782904, 23497256, 22206574, 24003340, 22515658
- ABCG2 (ATP binding cassette subfamily G member 2 (JR blood group)): PMID 22238213, 24825438, 23265925, 23843632, 23843632, 23749551
- TSPAN1 (tetraspanin 1): PMID 22437917, 24047788, 22592949, 23391115, 21893937, 23407483
- TPM3 (tropomyosin 3): PMID 24755958, 20043166, 22868341, 21470995, 24451769
